Organism: Mus musculus
Source: singleCellBase
Tissue: Ear

Markers, PMID 32351546 (2):
- C1qa (complement component 1, q subcomponent, alpha polypeptide)
- Adgre1 (adhesion G protein-coupled receptor E1)

Markers, PMID 32351546 (1):
Klrk1

Cell type: Monocytes, Ear
Subtypes: M2 Macrophages; Cytotoxic phenotype monocytes
Papers: Single-Cell Transcriptomes Reveal a Complex Cellular Landscapein the Middle Ear and Differential Capacities for Acute Responseto Infection
